Tai Forest ebolavirus membrane-associated protein (gene: VP24)
Homo sapiens, Enrichr library Virus-Host PPI P-HIPSTer 2020

Set type: human proteins that interact, or are predicted to interact, with a virus or viral protein
Resource: http://phipster.org/

Genes (13):
- APP (amyloid beta precursor protein)
- FN1 (fibronectin 1)
- GRB2 (growth factor receptor bound protein 2)
- SFN (stratifin)
- SRC (SRC proto-oncogene, non-receptor tyrosine kinase)
- STAT1 (signal transducer and activator of transcription 1)
- VCAM1 (vascular cell adhesion molecule 1)
- YWHAB (tyrosine 3-monooxygenase/tryptophan 5-monooxygenase activation protein beta)
- YWHAE (tyrosine 3-monooxygenase/tryptophan 5-monooxygenase activation protein epsilon)
- YWHAG (tyrosine 3-monooxygenase/tryptophan 5-monooxygenase activation protein gamma)
- YWHAH (tyrosine 3-monooxygenase/tryptophan 5-monooxygenase activation protein eta)
- YWHAQ (tyrosine 3-monooxygenase/tryptophan 5-monooxygenase activation protein theta)
- YWHAZ (tyrosine 3-monooxygenase/tryptophan 5-monooxygenase activation protein zeta)
